Disease: vulvar disease
Species: Mus musculus
Database: Alliance of Genome Resources disease annotations
Description: A female reproductive system disease that is located in the vulva.
Identifier: DOID:2059
Synonyms: vulvar diseases
Parent terms: is a female reproductive system disease
Child terms with annotated genes: vulvitis (3); Vulvar Neoplasms (21)
Evidence codes: IEA electronic annotation

Associated genes (10):
- Cdkn2a (cyclin dependent kinase inhibitor 2A): marker via orthology, IEA based on CDKN2A (Hsa)
- Trp53 (transformation related protein 53): marker via orthology, IEA based on TP53 (Hsa), Tp53 (Rno)
- Mlh1 (mutL homolog 1): marker via orthology, IEA based on MLH1 (Hsa)
- Chek2 (checkpoint kinase 2): implicated via orthology, IEA based on CHEK2 (Hsa)
- Esr1 (estrogen receptor 1 (alpha)): marker via orthology, IEA based on ESR1 (Hsa)
- Trp73 (transformation related protein 73): marker via orthology, IEA based on TP73 (Hsa)
- Esr2 (estrogen receptor 2 (beta)): marker via orthology, IEA based on ESR2 (Hsa)
- Cdkn2b (cyclin dependent kinase inhibitor 2B): marker via orthology, IEA based on CDKN2A (Hsa)
- Fhit (fragile histidine triad gene): marker via orthology, IEA based on FHIT (Hsa)
- Msh2 (mutS homolog 2): marker via orthology, IEA based on MSH2 (Hsa)

Further genes annotated to more specific terms (24):
- H2-Q4 (histocompatibility 2, Q region locus 4)
- Cdc25a (cell division cycle 25A)
- H2-Eb1 (histocompatibility 2, class II antigen E beta)
- H2-L (histocompatibility 2, D region locus L)
- Il1b (interleukin 1 beta)
- H2-Q10 (histocompatibility 2, Q region locus 10)
- H2-T23 (histocompatibility 2, T region locus 23)
- H2-Ab1 (histocompatibility 2, class II antigen A, beta 1)
- Cdc25c (cell division cycle 25C)
- Cdc25b (cell division cycle 25B)
- H2-Q6 (histocompatibility 2, Q region locus 6)
- H2-K1 (histocompatibility 2, K1, K region)
- Mbl2 (mannose-binding lectin (protein C) 2)
- H2-Q8 (histocompatibility 2, Q region locus 8)
- Sfn (stratifin)
- Akt1 (Akt serine/threonine kinase 1)
- H2-Eb2 (histocompatibility 2, class II antigen E beta2)
- Tnf (tumor necrosis factor)
- H2-Q2 (histocompatibility 2, Q region locus 2)
- H2-D1 (histocompatibility 2, D region locus 1)
- H2-Q1 (histocompatibility 2, Q region locus 1)
- Mmp13 (matrix metallopeptidase 13)
- H2-Q7 (histocompatibility 2, Q region locus 7)
- Nos3 (nitric oxide synthase 3, endothelial cell)
